SNAI3 (snail family transcriptional repressor 3)
Homo sapiens, ChEA3 tissue library, liver

Content: genes co-expressed with the factor in samples of this tissue

Co-expressed genes (300):
PIK3R5, ITGB2, RUNX3, DEF6, LINGO2, GFI1, PTGER4, RNF166, LCP1, S1PR4, NCR1, KLRD1, CORO1A, RASAL3, SH2D1B, CD53, ARHGAP45, FGR, ARHGEF3, ZFP36L2, STK10, CST7, RAC2, CYTIP, HSH2D,
S1PR5, APBA2, PVRIG, ADGRE5, TMIGD2, NCR3, KLRF1, CD247, PTPRC, RASSF5, PTPRCAP, KIR2DL4, SLAMF6, ZAP70, FSD1, MYO1F, LINGO3, SASH3, KLRK1, FYN, INPP5D, ALOX5AP, SYTL3, MYO1G, PRKCH,
FCMR, GZMA, FCRL6, EMB, LAX1, APOBEC3G, CCL3, SLA, TRBJ1-5, FGD3, IL18RAP, CORO7, CTSW, ARHGEF1, NKG7, YPEL1, PIK3CD, RP11-705C15.2, ITK, TBC1D10C, CCND3, ACAP1, NLRC3, SEPTIN1, CARMIL2,
GRK6, PSTPIP1, DENND1C, ARHGAP30, TRGC1, TMC8, PRF1, TRAF3IP3, INPP4A, SH2D2A, TXK, THEMIS2, LAT2, EFHD2, IL2RB, SIPA1, RP4-742C19.12, PTPN22, IKZF1, TBX21, TRBJ2-2, TRBJ2-1, CARD11, ITGAL, IL2RG,
ARHGAP25, CCL4, TRBC1, GZMM, CYRIB, NMUR1, LCK, PTPN4, KIR3DL2, ABI3, IL27RA, IL16, MAPK1, RASSF1, FCRL3, TRGV7, CDK5R1, CD244, TRGV10, LSP1, STAT4, EOMES, PARP8, TRGV8, RP11-277P12.6,
GNG2, CXCR4, MATK, GPR25, TIGIT, TRGJP2, RASA2, USP28, TRBJ2-7, RP11-1252D15.1, PYHIN1, ZDHHC20P1, RCSD1, KLRG1, TAGAP, PIM2, KIR3DP1, SYK, GZMB, TRAPPC10, CD96, ITPRIPL1, TRBJ2-4, RP11-95M15.2, PTGDR,
CD300A, TOMM20P2, DUSP1, RP11-167N4.4, GPR65, JAKMIP1, HOPX, MYLIP, CCDC88B, AC013264.1, SELPLG, SAMD3, CCDC69, ZBP1, KIR2DS1, RP11-23J18.1, TRGV9, LY75, KIR2DL1, ARHGAP9, RPS6KA1, KIR2DS5, DUSP2, PTK2B, PTPN6,
ARL4C, TSC22D3, COLQ, TKTL1, PTGER2, RP11-493E3.2, GZMH, TBCC, DENND2D, GNLY, PIK3IP1, CD7, BTG1, PRDM1, TRBJ2-3, KRT2, RP11-402J7.2, TRDC, PPP1R15A, FGFBP2, CD2, RASGRP1, TRDJ1, KLRC1, SLAMF7,
GIMAP1-GIMAP5, GZMOP, CASP8, KLRB1, AC004824.1, AC004824.2, AOAH, HCST, CD160, RP11-182I10.2, MOB3A, IL12RB1, SNX20, PTPN7, KIR3DL1, TRBJ1-1, ARF6, ABHD17A, GMIP, P2RX5, P2RY8, IL12RB2, DIP2A, TRGJP1, IL10RA,
KRT73, PLCL2, TRBJ2-2P, KLRC2, MCTP2, RP11-1094M14.7, GRK2, GMCL1, GIMAP6, TNFRSF18, CD79B, DND1P1, GPATCH8, ADAM8, TOX, CBFB, CTD-2561J22.2, KIR2DL3, TRBJ2-5, JAK1, TRBJ1-3, FASLG, TRPM2, TRAV8-5, KIR2DP1,
ANXA2R, ZFP36, DTHD1, SYTL1, RPL36P20, H3-3B, AMZ2P2, TRGJP, TRBJ1-4, PLAC8, RHOH, TCIRG1, FOS, SLC7A5P1, GNPTAB, MYBL1, TMEM229B, SLFN12L, LRRFIP1P1, GIMAP7, HCLS1, MAP4K1, CD38, ZNF276, RGS19,
SH3KBP1, DOK2, TNFSF8, ARID5A, MOAP1, CCDC88C, INPP5K, ETS1, LIMD2, CTD-2320J21.1, HAVCR2, KIR3DS1, PRKCQ, KLRC4-KLRK1, RP1-164L12.1, IFNL1, GLIPR2, STK17A, NFKBIA, PPP6R1, CMC1, CX3CR1, GPR171, KLRC4, IER2
